Organism: Dictyostelium discoideum
Source: Gene Ontology annotations
Aspect: biological process
Evidence codes: IBA biological aspect of ancestor; IEA electronic annotation

Genes annotated directly (2):
- clybl: involved in, IBA
- DDB_G0275311: involved in, IEA

GO term: citrate metabolic process
The chemical reactions and pathways involving citrate, 2-hydroxy-1,2,3-propanetricarboxylate. Citrate is widely distributed in nature and is an important intermediate in the TCA cycle and the glyoxylate cycle.
Identifier: GO:0006101
Synonyms: citrate metabolism
Parent terms: is a tricarboxylic acid metabolic process
